pontocerebellar hypoplasia type 11
Homo sapiens, Alliance of Genome Resources disease annotations

A pontocerebellar hypoplasia characterized by severely delayed psychomotor development with intellectual disability and poor speech, microcephaly, dysmorphic features, and pontocerebellar hypoplasia on brain imaging that has material basis in homozygous or compound heterozygous mutation in the TBC1D23 gene on chromosome 3q12.1-q12.2.

Identifier: DOID:0112324
Synonyms: PCH11
Parent terms: is a autosomal recessive disease; is a pontocerebellar hypoplasia
Evidence codes: IAGP association of genotype and phenotype

Associated genes (1):
- TBC1D23 (TBC1 domain family member 23): implicated, IAGP
